microRNA set: RP11-128A17.1
Species: Homo sapiens
Database: miEAA, NPInter mature

microRNAs (4):
hsa-miR-1298-5p, hsa-miR-186-3p, hsa-miR-382-5p, hsa-miR-489-3p
